# epithelial to mesenchymal transition

Organism: Macaca mulatta
Source: Gene Ontology annotations
Aspect: biological process
Evidence codes: IBA biological aspect of ancestor; IEA electronic annotation; ISS sequence or structural similarity

A transition where an epithelial cell loses apical/basolateral polarity, severs intercellular adhesive junctions, degrades basement membrane components and becomes a migratory mesenchymal cell.

Genes annotated directly (6):
- HMGA2 (high mobility group AT-hook 2): involved in, ISS
- TGFBR3 (transforming growth factor beta receptor 3): involved in, IBA; IEA
- AKNA (AT-hook transcription factor): involved in, IBA; IEA
- SOX9 (SRY-box transcription factor 9): involved in, ISS
- TGFBR3L (transforming growth factor beta receptor 3 like): involved in, IBA
- TGFB2 (transforming growth factor beta 2): involved in, ISS; IEA

Genes annotated directly: involved in, IEA (28):
- BMP2 (bone morphogenetic protein 2)
- CUL7 (cullin 7)
- DDX17 (DEAD-box helicase 17)
- DDX5 (DEAD-box helicase 5)
- DLG5 (discs large MAGUK scaffold protein 5)
- EPB41L5 (erythrocyte membrane protein band 4.1 like 5)
- FGFR1 (fibroblast growth factor receptor 1)
- GSK3B (glycogen synthase kinase 3 beta)
- HIF1A (hypoxia inducible factor 1 subunit alpha)
- LOXL2 (lysyl oxidase like 2)
- LOXL3 (lysyl oxidase like 3)
- MSX1 (msh homeobox 1)
- NOG (noggin)
- NOTCH1 (notch receptor 1)
- NOTCH4 (notch receptor 4)
- ROCK1 (Rho associated coiled-coil containing protein kinase 1)
- SLC39A10 (solute carrier family 39 member 10)
- SLC39A6 (solute carrier family 39 member 6)
- SMAD4 (SMAD family member 4)
- SNAI1 (snail family transcriptional repressor 1)
- SNAI2 (snail family transcriptional repressor 2)
- SP6 (Sp6 transcription factor)
- TGFB1 (transforming growth factor beta 1)
- TGFBR1 (transforming growth factor beta receptor 1)
- TGFBR2 (transforming growth factor beta receptor 2)
- TRIM28 (tripartite motif containing 28)
- WNT4 (Wnt family member 4)
- WNT5A (Wnt family member 5A)

Further genes annotated to more specific terms (17):
CHRD, EDN1, EDNRA, EFNA1, ENG, GSC, HAS2, HEY2, HEYL, KBTBD8, KLHL12, LRP6, NOLC1, RBPJ, TASOR, TBX3, TCOF1

Identifier: GO:0001837
Synonyms: EMT; epithelial-mesenchymal transition; mesenchymal cell differentiation from epithelial cell
Parent terms: is a mesenchymal cell differentiation
Child terms with annotated genes: neural crest formation (10); cardiac epithelial to mesenchymal transition (13); mesodermal to mesenchymal transition involved in gastrulation (1)
